maturity-onset diabetes of the young type 13
Homo sapiens, Alliance of Genome Resources disease annotations

A maturity-onset diabetes of the young that has material basis in heterozygous mutation in the KCNJ11 gene on chromosome 11p15.

Identifier: DOID:0111110
Synonyms: MODY13; MODY type 13
Parent terms: is a maturity-onset diabetes of the young
Evidence codes: IAGP association of genotype and phenotype

Associated genes (1):
- KCNJ11 (potassium inwardly rectifying channel subfamily J member 11): implicated, IAGP
